Therapeutic Target Database, clinical trial target

Drugs by highest clinical status
Phase 2: GSK2330811 (inhibitor)
Investigative: ADR58

Function: Growth regulator. Inhibits the proliferation of a number of tumor cell lines. Stimulates proliferation of AIDS-KS cells. It regulates cytokine production, including IL-6, G-CSF and GM-CSF from endothelial cells. Uses both type I OSM receptor (heterodimers composed of LIPR and IL6ST) and type II OSM receptor (heterodimers composed of OSMR and IL6ST). Involved in the maturation of fetal hepatocytes, thereby promoting liver development and regeneration.
Synonyms: OSM
Gene: OSM
Target: Oncostatin-M (OSM)
